Organism: Candida albicans SC5314
Source: Gene Ontology annotations
Aspect: molecular function
Evidence codes: IBA biological aspect of ancestor; ISO sequence orthology

Genes annotated directly (2):
- CAALFM_C305940CA (uncharacterized protein): enables, ISO PMID:17956975; IBA
- SNP1: enables, ISO PMID:17956975; IBA

GO term: U1 snRNA binding
Binding to a U1 small nuclear RNA (U1 snRNA).
Identifier: GO:0030619
Parent terms: is a snRNA binding
